Organism: Drosophila melanogaster
Source: ChIP-Atlas target genes
Method: ChIP-seq peaks within 5 kb of the transcription start site, averaged over public experiments; at most 1,000 genes are listed

Genes ranked by mean peak score (1000):
ORY, Gpa2, zyd, kl-5, CG12581, dac, Tpr2, Nepl8, JYalpha, CG17698, SmydA-2, CG3808, CG18135, InR, mtgo, snu, Sid, CG33346, Liprin-gamma, Plc21C, Pi3K21B, slbo, bs, Gad1, CG14990,
CG14989, CG10418, dysf, Cipc, CG7747, Atg9, Or85c, CG31454, CG11737, Sfp84E, Os-C, CD98hc, SNF4Agamma, CG6420, CG14246, CG14245, CG14244, Cyp6a13, CG8861, CG16749, CG12951, CARPB, vig, cDIP, CG42540,
CG33777, CG11357, CG43066, ush, shps, Orct, CG6356, Sfp70A4, Septin4, CSN7, CG43296, rdx, eIF3d1, RpL17, LanB2, GILT3, GILT2, CG3168, CG18754, CG16710, PPO2, Ance-4, nanos, CG5835, CG11779,
Ets97D, CG46339, CG9525, CG32985, CG31886, r-l, dmrt93B, CG9676, CG4678, lectin-22C, Su(dx), CG42296, Mvl, Cortactin, AnxB9, Pez, Cpr, CG9497, sing, CG13010, Axs, CG43980, CG32445, CG32444, Atox1,
CG1354, mthl2, TM9SF3, Eaf6, CG10591, CG7548, kl-3, CG33120, CG31752, CG17321, CG10600, CG4502, gfzf, CG2656, CG14610, CG13323, alpha-Man-IIb, Rtnl1, CycB3, rdhB, Sar1, yellow-e3, yellow-e2, GILT1, Dpm3,
RSG7, CG46306, CG13004, jing, Nlg3, Drp1, CG31457, CG31365, Eaat1, Cks30A, CG17005, CG7546, Nadk2, Boot, Mcm2, CG9630, CG9922, CG3061, Lk6, Nsf2, CG31495, CG44142, CG32473, mnd, CG5114,
CG3349, apt, Pi3K59F, CG30184, EMC4, CG33170, CG33169, CG13239, CG6125, Atx2, Sfp38D, CG31680, CG17472, CG17470, Cirl, CG8642, Loxl1, CG11334, CG11333, Rpn13, PheRS-m, CtsL1, CG42806, Strn-Mlck, CG8366,
osk, ScsbetaA, CG4020, CG12236, Odj, CG17806, CG17803, Nnk, CG17801, lectin-30A, borr, aust, Mapmodulin, Ggamma30A, Elk, Syn1, CG7370, RhoGEF3, pzg, ppl, CG12974, mas, Ero1L, CG18675, mad2,
kri, S6k, Fancm, CycA, CG7264, CG43064, tral, sti, Flo1, Cdk5, CG8204, CG30466, RYBP, CG42867, CG30273, CG30269, CG13516, Rnf146, Galphai, CG43439, CG32388, esc, CG45012, CG45011, rgr,
Lnpk, CG8736, bun, CG8303, CG5065, ben, Ste12DOR, Tango5, BTBD9, Atg8a, PIG-H, Kmn2, Elovl7, CG2698, Past1, NijC, Ipk1, Dso1, Dso2, CG31347, CG14391, CG5532, CG34105, CG13560, CG12491,
CG11300, RagA-B, CG11970, CAHbeta, l(3)L1231, Hexim, CG3505, Sfp26Ad, Gpdh1, CG8611, ENGase, nsr, Ugt317A1, RpS24, CG3746, CG34446, CG34445, CG30195, CG2852, wrapper, Rtf1, Pif1, Pgant4, CG31776, CG4630,
CG4627, CG34312, CG34235, CG30058, AQP, bond, AdipoR, CG6142, Phs, CG13192, CG9018, ACXD, Ankrd49, THG, Rnmt, NC2beta, DCTN5-p25, Snp, CG44249, CG11475, Gbeta76C, CG8765, CG3407, PIG-Wb, Oseg4,
Gk2, NijA, ND-13B, Lnk, CG5913, CG33493, bor, asun, Ir60e, CG4622, CG13585, CG11413, Ptp61F, Lk, CG9173, CG34039, jar, Orct2, olf186-M, Orai, CG30323, Cyt-c-p, Cyt-c-d, CG31808, cib,
brn, Xpac, Gss2, Gss1, Cmtr1, CG15375, Nf1, pnt, PolE1, Rpn9, Hmgcr, hig, Tsen15, Pkn, Pngl, Act42A, Ntan1, Gint3, CG42306, CG33136, CG17746, CG12078, Ir75a, Cln3, lute,
plx, Rab23, aux, p23, nmdyn-D7, Nepl12, CG9444, trio, aln, rush, mei-38, Rab27, CG14780, cal1, GckIII, CG31729, CG16824, QC, PolE2, CG5592, CG32409, dup, SRPK, Rint1, RhoGEF4,
CG8607, egg, TyrRS-m, Lcp9, CG3594, CG3589, tex, nac, mRpL1, Sgt1, Rip11, Nup35, Ing3, CG9626, Hou, tej, phu, Shrm, RhoL, CG16779, CrebB, Ent1, Jupiter, CG6791, Pdk1,
CG6845, Smg6, Lst, Cdk4, CG31115, RpL7-like, JhI-21, CG34164, CNT2, tun, CG8249, mmy, Rchy1, HemK1, p, bel, CG8032, botv, CG15117, PGRP-SB2, PGRP-SB1, Dbp73D, CG9701, CG13026, Usp10,
CG12502, Ptp52F, Lis-1, Tsp, Nhe3, CG11327, Dscam4, CG7213, mRpS18C, CG2218, CG15536, CG15535, CG15534, CG15533, cup, CG34310, CG31636, CG31633, CG13771, Ube4A, msps, IKKbeta, CG5013, CG13970, Jhbp5,
scb, Fs, Dci, Spn, sky, CG42495, amon, Yif1, CG6425, santa-maria, Gr28b, Gr28a, CG33557, Dna2, CG13231, CG13230, CG12391, wts, dj-1beta, cindr, cyp33, RpL18A, MESR4, CG34194, Six4,
Pcif1, CG11396, Itpr, CG3744, CG31381, CG11089, yellow-k, obst-H, mex1, CG7945, CG42729, CG42728, CG33986, CG33985, dock, Ppcs, PGAP2, Clp, CG3862, CG3662, CG15880, nop5, krimp, Wee1, CG3687,
CG32829, CG15708, CG14693, sub, Ir54a, CG5002, CG10931, CG5039, Idh3g, CG4743, CG4730, Mgat1, CG43308, vers, ssp, CG11560, coro, CG9447, zf30C, Taf11, Gr63a, Ccz1, Lamtor4, Zmynd8, eIF2Bgamma,
Vha36-1, CG8187, CG30471, CG30467, IleRS-m, CG13074, ATPsynbetaL, mRpL9, ea, Cyfip, Fkbp39, CG6236, stck, Nepl21, Doa, CG33203, Tsen54, Adk1, Ogdh, Cpr73D, BaraA2, BaraA1, CG30059, CG18278, SCAP,
CG14591, Tsp97E, Gr97a, CG5521, Idh, Culd, Syx7, Mul1, FoxL1, CG5664, CG11594, Alp1, ftz-f1, Acox3, aurA, Hsp70Ab, Hsp70Aa, GC1, CG3281, CG12213, betaCOP, Tsf1, CG11123, Uba1, Ptpa,
GramD1B, Cht11, CG9662, CG4558, CG15412, CG14434, Mtmr6, CG30020, CG18004, Hao, Hr78, Est-Q, IFT52, Ent2, COX5BL, COX5B, Trmt6, msl-1, CG10336, Rap1, CNMa, Kpc1, CG42542, Lamtor1, CG14183,
CG12024, pr, neb, fok, CG10730, PpV, Gpo2, Cyt-b5, wge, Irp-1A, Fmr1, RNF220, CAH7, Ubc4, Prps, eIF4G2, CG34355, CG33111, slmb, Usp8, Obp93a, Ice2, Trm7-34, CG5793, Pdf,
CG5455, CG14238, CG14237, mub, P5CDh1, Obp47b, CG7741, CG14563, CG4610, lectin-46Cb, CG1688, CG1648, ncd, ca, Drat, CkIalpha, Etfb, CG7789, unc-119, CG2059, CG32413, Rfx, row, mRpL41, CG8093,
CG8079, CG11808, LeuRS-m, Dhc64C, cert, CG7201, Gmap, CG6340, CG5157, CG5151, CG32152, CG5984, CG18766, CG17991, CG14721, Ir20a, sPLA2, kappaB-Ras, CG30503, Ssadh, Npl4, CG30103, pyx, Uros2, Sardh,
HLH54F, CG9590, ACOX1, CG33229, CG13877, Smg5, Ance-2, Ance, squ, her, grp, Trpgamma, CycH, eIF2A, CG7407, CG32448, Phm, Pask, CG30178, bam, RpS27, Nup37, Nup358, CG11854, stg,
SP1029, GlyT, pippin, CG45544, adp, EMRE, CG5742, mthl7, Uxs, RecQ4, Nmt, RpLP2, Dolk, CG8306, CG31516, Corin, CG1598, dachs, CheA29a, CG43796, CASK, ppk6, Hacl, PMP34, Fpps,
Claspin, CG7745, spn-A, Rpp14b, Rpp14a, Jasper, CG7950, CG15528, bmm, Tdrd3, Helz, SrpRbeta, CG6511, CG32022, lolal, Naus, CG10914, CG9663, CG3277, CG12825, CG12824, Smyd4-4, OSCP1, Hen1, CG9616,
bsd, Mrp5, CG43291, CG3225, CG17186, CG15628, Ask1, Arc42, Hsp70Ba, CG5961, CG5608, Polr3C, form3, Cpr65Ec, SmD1, Ptp69D, mthl14, E(bx), vib, ssx, Polr2M, CG5250, CG3719, CG11703, AMPKalpha,
Tsf2, Pmm2, Jon66Cii, Jon66Ci, CG7120, CG4069, CG34242, CG4839, nocte, mRpL14, Raf, PPP4R2r, CG2889, CG2887, RpL37-1, Glyp, CG4259, JMJD7, CG10738, Tina-1, CG3760, CG30427, CG2811, Fie, thr,
CG14490, Spag1, CG14252, l(2)k01209, cnk, nau, CG10365, CG10232, sni, cn, Trxr1, CanB2, CG46385, CG2147, ppk8, DIP-alpha, CG2875, AstA-R1, CG32816, Fign, CG8837, CG7857, CG43400, CG33281, CG13088,
tub, CG34112, CG14646, Brr2, dgt5, bur, Nepl10, Mcm10, CG8545, CG10516, CG5946, Cubn2, CG14130, CG3376, CG13577, TRAM, CG3708, CG3706, CG32815, qtc, Rpn11, Nepl3, MCU, His3.3A, CG14036,
btsz, CG3631, Qsox1, GstE14, CG4679, CG4676, Trc8, CCY, pirk, bgcn, Rae1, Pym, ND-B12, CG42363, CG42362, Sdhaf3, Dhfr, Der-2, CG9593, topi, beta4GalNAcTA, Whamy, RpS29, Hsc70-5, CG8531,
CG12947, Hex-t2, Hex-t1, CG5447, CG43367, CG43117, regucalcin, CG1806, CG1492, ced-6, Camta, Spt-I, GLaz, CG15870, AGBE, bchs, Ugt36E1, ScpX, CG9021, CG17597, CG14000, fray, CG7694, CG33128, CG31928,
CG31926, CG16989, CG13360, SK, phtf, hlk, Ufc1, Nrg, Mccc2, CG8389, CG8388, hpo, Tret1-2, Roc2, Rep, Oseg6, CG16926, CG15120, Buffy, Rrp42, Prosbeta1, EMC7, CG8399, p53, Gr94a,
Ctns, CG14903, CG14891, how, dao, ZnT35C, RpL36A, Megf8, CG7367, CCDC53, RPA2, Mtp, Nthl1, Vha16-5, Nup107, EMC3, Dpy-30L1, CG12299, Prtl99C, CG42592, Atg16, CG18476, CG14715, Rpt2, RpS19b,
Gdh, CG5854, CG43999, CG43998, CG31142, CG13599, Hira, CG15478, LTV1, alka, TM4SF, CG4882, wash, SmF, Cyp6g1, CG8860, CG33964, CG13175, SerT, PIG-Z, LPCAT, CG45069, CG42395, alphaCOP, CG7970,
CG17249, CG13920, CG13919, Bro, AkhR, Aatf, unc-5, pad, Sulf1, SF2, Rpt3R, Mpi, Alg12, Tti1, HnRNP-K, Cyp309a2, elgi, Pka-C3, GXIVsPLA2, CG17032, Boh2, CG8745, Usp20-33, Opa1, Snrk

Factor: Dp1 (Dodeca-satellite-binding protein 1)
